Gene list: Photodynamic therapy induced NFE2L2 NRF2 survival signaling
Species: Homo sapiens
Database: Harmonizome dataset WikiPathways Pathways 2024
Link: https://www.wikipathways.org/pathways/WP3612.html
Set type: pathway
Association: protein-pathway associations from curated pathways
Measurement: association by literature curation

Genes (23):
ABCC2 ABCC3 ABCC4 ABCC6 ABCG2 CES1 EPHX1 FOS GCLC GCLM GSTP1 HMOX1 JUN KEAP1 MAPK11 MAPK12 MAPK13 MAPK14 MAPK8 NFE2L2 NQO1 NQO2 SRXN1
